Organism: Homo sapiens
Source: DIANA-TarBase v9

Targets supported by Chimeric fragments (18):
AQR, BBS10, CAP1, CNOT6, DEDD, HIVEP1, IER5, MAPK1, MYCN, NDUFA7, OSBPL8, PPP2R2A, RAB5IF, RIF1, RNF10, SACS, SAE1, STK4

Targets supported by Chimeric fragments, HITS-CLIP (4):
PTP4A1 RFK TWF1 ZMAT3

Targets supported by Chimeric fragments, HITS-CLIP, PAR-CLIP (18):
E2F3, LDLR, ADAM9, SCAF8, KIF5B, IPO7, PTAR1, RAB11FIP1, ELAVL1, QSER1, DST, UHMK1, SEC23A, MRPL42, SNX5, POGK, RAB12, INTS14

Targets supported by Chimeric fragments, PAR-CLIP (24):
- BBX (BBX high mobility group box domain containing)
- BLCAP (BLCAP apoptosis inducing factor)
- C2CD2 (C2 calcium dependent domain containing 2)
- CALM2 (calmodulin 2)
- CDKN1A (cyclin dependent kinase inhibitor 1A)
- CLASP1 (cytoplasmic linker associated protein 1)
- CMPK1 (cytidine/uridine monophosphate kinase 1)
- CSNK1A1 (casein kinase 1 alpha 1)
- FAM169A (family with sequence similarity 169 member A)
- FAM50B (family with sequence similarity 50 member B)
- FBXO5 (F-box protein 5)
- HMGA2 (high mobility group AT-hook 2)
- KIF13A (kinesin family member 13A)
- LCOR (ligand dependent nuclear receptor corepressor)
- MMD (monocyte to macrophage differentiation associated)
- PDIK1L (PDLIM1 interacting kinase 1 like)
- SH3BP4 (SH3 domain binding protein 4)
- SIRT1 (sirtuin 1)
- SRRM2 (serine/arginine repetitive matrix 2)
- TGIF1 (TGFB induced factor homeobox 1)
- TMEM68 (transmembrane protein 68)
- WDR1 (WD repeat domain 1)
- ZFTA (zinc finger translocation associated)
- ZNRF3 (zinc and ring finger 3)

Targets supported by HITS-CLIP (1096):
PCDHGC4, SLC4A10, ZNF467, PHLDA3, JMY, PCDHGA7, SLC33A2, HS6ST2, MEGF8, PCDHGA6, CHIC1, BIRC6, CRADD, SMARCC2, METTL17, EPB41L4B, STARD4, SCAMP1, NMT1, HSP90AB1, GABRA2, TMEM231, HIVEP3, ICA1L, TOE1,
IFNAR1, TMEM150C, ARL4A, AFAP1, PTPRD, ST8SIA5, SVIL, KLC2, IQCJ-SCHIP1, MN1, MSRA, IFT80, ZBTB44, HOOK3, RASGEF1B, RAI1, COL4A1, RNF170, GRIN2C, DPP6, EIF5, LTO1, ENSG00000289027, RGS2, PAPOLA,
EEA1, PXN, SORL1, NT5C3A, MPV17L, TMF1, NKIRAS1, FUS, PYGB, GRPEL2, NOL9, PAFAH1B1, MAP4, NNT, CAV1, PCDHGB3, CD47, DIP2C, SRP54, HMGCS1, TMEM267, CTDSPL, TRIB2, DLG2, ZBED6,
CNEP1R1, ING2, RAB10, FRRS1L, IPO11, ZFYVE16, MYO1E, ACVR2A, LRPAP1, TSLIG3A, MLLT6, NFXL1, ZNF335, TOP3A, MCM6, HPCA, CMYA5, NR3C1, TRIM8, YAF2, RAP2C, PIK3R1, PCDHGA8, PCDHGA1, LLPH,
UCHL1, TCF4, EGFR, IRF2BPL, SLC25A46, FOXM1, RBM22, CEP192, TRPS1, PABPC4, MAST4, CHL1, CHRM3, UBR4, ABCA1, C8orf44-SGK3, TCEAL7, FAM135B, POGZ, MNT, DNAJC13, LNPEP, FOXP2, CD68, SEL1L,
DDHD2, BTAF1, NDFIP1, PRKAB2, ENSG00000285708, CALM1, PCDHGA11, PNRC1, PIK3CA, NUP98, NSF, WDR44, PDLIM3, TMX2-CTNND1, BCL6, KDM7A, STC1, ATP2B1, ZNF24, ABLIM2, ARL5B, RNF152, DSTN, RPS6KA3, CTNND1,
TNFAIP3, GABRA5, MFF, CLCC1, ENSG00000283761, ATF2, ANK3, EXO1, CEP290, PPP1CC, ZC3H6, LRP1, PCDH17, FBXL17, LATS2, SEC24C, HIPK3, RTL6, GPR137C, DAAM2, TNKS, USP11, JUN, RPS10-NUDT3, SGK3,
LSM11, PRKCE, LMO4, ZRANB1, SDCBP, TTN, PPP4R4, USP42, PPP4C, TRMT10A, STRIP2, CYTH3, CHD9, KAT7, CDK20, KPNA3, LPP, MAP1B, ARL9, SYTL4, GRIA1, ENSG00000285953, ZFHX4, ADD1, TANC1,
PSMF1, AKAP9, GINS4, SOAT1, GPBP1L1, MAGOHB, RCHY1, EPB41L1, PI4KA, PCDHGA4, LMAN1, MKRN1, ENSG00000272921, PKD1, SMCHD1, LCMT1, ANKRD13C, PTGS2, TXNRD1, LPCAT1, CD46, HERC1, ABHD13, GART, ANXA11,
PRRC2B, LBR, PCDHGA10, KIF18A, SENP7, SPART, NRDC, NCS1, PRKD3, THRAP3, SPRTN, ACSL3, BAG5, NRIP1, CLTC, ABCB1, LOC128092252, TLE4, SRSF8, NR2F2, PTPRN2, PNPT1, YWHAB, LPCAT2, ANTXR1,
ITGA5, AP1AR, AK9, PDIA6, UBAC2, PCDHGA2, SEPTIN10, ITM2A, TGFBI, IGF2R, NDUFA9, ATOSB, UBE2D2, BORCS7, ATP5F1B, CDKL5, ENSG00000267699, ROCK1, ECT2, PRDM8, SLC26A2, PIGG, ACSL6, HYCC2, ARFGEF3,
SEC24B, PEAK1, AKAP6, KCTD16, ENSG00000288640, APOC4-APOC2, MYO9A, LRRK2, OTUB1, KCNA6, HECTD4, TRHDE, NIPBL, BRD10, CLMN, DOCK9, TRPM7, DCTN5, GUCY1B1, NECAB1, FHL1, SPOPL, COQ10B, ZNF25, DDX3Y,
HELZ, CAND1, STXBP1, NTNG2, NECAP1, DLAT, C11orf96, PRDX3, LRPPRC, LOC128031832, ETV1, KTI12, TMED10, BNIP2, SMAD2, PPP2CA, SEMA5A, PCCA, BCAP31, CCDC171, DCP1A, EIF4G1, CCDC88A, RDH10, BLTP1,
HSPA4L, DYNC1LI1, WASHC4, PAG1, ACTR2, MARCHF5, HSPA2, NUP85, PDCD10, DCAF11, YLPM1, SLC40A1, AEBP1, TTC21B, GFOD1, ZNF865, RTCA, FOLH1, FAM124B, YPEL2, UBXN4, NUCB1, FRYL, ULK1, CERS2,
CPVL, ACVR2B, SLIT1, RPH3A, PATJ, CADM2, NRP2, LOC128125816, SS18L1, SMU1, PAM, GLCCI1, NRXN3, STON1, VMAC, SULT4A1, PACS2, NFYC, SGIP1, TRIM26, TPRG1L, ZKSCAN8, DNAJA1, NDN, LDB2,
FGF13, KIAA1549, CHURC1-FNTB, ENSG00000256349, SLIT2, TBC1D4, GNAS, ZBTB47, RNF44, TMEM106B, KLF12, ATP9A, PGRMC2, CDYL, TET3, SLC7A5, FNTB, ENSG00000290318, CHST11, HMGB3, PPP2R3B, DNAJC24, GPATCH8, USP4, RIMOC1,
SKP2, CTSD, IL6ST, GTPBP10, HIPK2, TMEM132B, LAPTM4A, ELOA, MOB4, YIPF6, MRPL30, ZFAND5, FARSB, TRERF1, REEP4, TXNDC15, SWAP70, EIF4E3, ZBTB39, SIAE, CBX5, DUSP3, SH2B1, VPS50, USP51,
PCDHGC3, UBE3B, ISOC1, EIF3A, ATP6V1A, SKIC2, CSE1L, CDK14, CPSF6, CASC3, LRFN5, ENSG00000284946, ENSG00000255639, NOVA1, MKKS, MPP2, CDKN2AIP, AKIRIN2, SMARCC1, LYST, RNGTT, SEC22A, ZC3H8, G3BP1, RAB11FIP3,
RORB, SCML1, NEMF, PITPNB, RPL4, DR1, PPP1R12A, RO60, USP1, DYNLL2, TCEAL9, LARP4B, A2M, STX16, MCU, VPS13C, ZFY, CCDC47, LRP1B, DROSHA, RICTOR, OSMR, ABHD3, C5orf15, CLSTN2,
ZBED8, SESTD1, PCLO, CEBPZ, ENSG00000285839, MT-CO3, AKAP5, SCN2A, BCOR, ACSL1, KIF6, ANXA5, PHIP, PCDHGA12, BZW1, GCLM, GPR155, WNK1, NDRG3, MON2, HDAC4, GLRA3, WDR35, CCDC93, LIMA1,
SOBP, GNAQ, FNDC3B, CAB39, HDGFL3, LRRTM3, SECISBP2L, ZBTB4, NDRG2, UNC13C, STOX1, FBRS, GNPTAB, UNC80, MYL3, CLK1, KRIT1, CPD, NALCN, FAM120A, TMEM278, CCSER2, JOSD1, MAPK9, RTN4RL2,
ABCC10, CNOT8, PRC1, USP45, CUL4A, KLF11, MAPRE2, MON1B, ITPKB, BHLHE40, KDR, KLHL23, GATA6, PCDHGB1, ACACA, EIF4A2, CARF, SUN1, TNFRSF12A, GOLM2, ZNF70, AP3M1, RAB14, ARL8B, IPO9,
MMS19, CHSY3, SERPINB9, NISCH, EPG5, AGAP1, HECTD1, BAZ2A, PDGFRB, MAP3K5, STMN2, TNFSF10, RHEBL1, EEIG1, ADCY2, BCL2L2, CNTNAP4, IST1, CHML, OTUD7B, DENND4A, ADRB1, TAF13, PCDHGC5, PPM1H,
CDK2AP1, TRIO, HGSNAT, LMBRD2, AP2M1, GSTM3, FAXC, IGF2BP1, USP48, CNDP1, FOXP1, MRTFB, PDS5A, CYBRD1, MLEC, PTGES3, ZBED11, ENSG00000285330, LEF1, PFKP, CLCN6, ZC3H11A, MINK1, VCAN, DOCK1,
MIGA1, ANKRD12, UBE2D3, UBIAD1, MTPN, ZBTB18, ZC3H7B, DAPK1, CCDC7, MBLAC2, THAP12, DNAJC7, BCKDHA, ELOVL5, OGT, CACNB4, ZNF704, APOC2, AQP1, TRIM39-RPP21, MCTP1, SLCO1A2, DLG1, SYAP1, ITPR2,
ERO1B, AGFG2, GCC2, CNST, DCP2, NDRG4, SLC16A6, CA10, B4GALT5, ASAH1, RRM1, LETMD1, HS3ST1, BUD23, SYNJ2, RNF217, IFRD1, DCUN1D5, CYB5R4, AASS, SNX10, CAPNS1, JAK2, USP33, REPS2,
ANKRD11, MARK3, ZNF469, OTUD1, DAAM1, FRMD4A, ARL4C, TIMP3, SOD2, VBP1, VWA5A, EIF2AK1, RCAN2, NCOA4, SHQ1, SYT1, ZBTB43, EFR3B, ZNF562, TTC28, RCAN1, XAB2, ARHGAP35, SLC30A7, REEP5,
ENSG00000258864, PACRG, TFDP2, CLINT1, ZCCHC14, SLC38A10, ANAPC7, NAA35, ACAP2, MTCH2, CLCN4, ITM2B, EAPP, ESYT2, PUM2, PCDHGA5, PLEKHA5, PCDHGB7, VPS13D, SPTLC1, ZDHHC17, PHC3, HEPACAM, PPP2R5E, ZFYVE21,
BBS1, PRPF40A, KIF21A, ANKH, GPSM2, SPRYD7, DAG1, MAPT, SNAP91, ITGAV, ENSG00000256861, NPEPPS, THBS1, SF3B4, TNKS2, SIRPA, RCN2, PCDHGB5, AGGF1, MSANTD4, KAT2B, NT5DC1, COL4A2, NOTCH3, SLC1A3,
VHL, ITGB8, FCHSD2, CNOT4, VPS41, FMN1, MATR3, IQSEC1, LCLAT1, GARS1, C5orf34, CSTF2T, KRR1, ATG12, ATXN1, NEK7, ATAD2B, OSGIN2, PRRT2, XPO7, BRWD3, BTBD8, KCTD20, MLLT3, SMNDC1,
BTBD3, LAMP1, ISY1, C2CD5, UTP15, ASCC3, PCDHGB2, YAP1, DACH2, NAA50, GNPAT, SRSF11, CREG1, CCDC25, MARCHF8, FBRSL1, LDLRAD4, ABLIM1, ZYG11B, CLTCL1, CEP152, SYNE1, CYP51A1, WDR36, PCGF3,
ERGIC2, PRR12, ENSG00000285635, RASGRP3, UBQLN1, ATP8A1, UGT8, SEMA4A, GALNT11, ARID5B, YTHDF2, METTL3, CTDSPL2, PIK3C2B, PRKCB, RUBCN, PDK4, MACO1, DDB1, TNPO3, PHKB, MTCL2, RAB31, KIF2A, LONP2,
HMCN1, TACC1, IGFBP5, SEC61A1, ZNF365, SOX5, LRRC8B, PCDHGA9, EIF2S3, PDE3A, ANLN, SHC3, GNAL, TBL1XR1, QPCTL, PCDH7, RGS7BP, NCEH1, EI24, RNF14, UBE2W, USO1, UBR3, CTCF, DIABLO,
CRIM1, SAR1A, GATC, SAMD1, ENSG00000267561, RHOA, GIN1, MBTD1, DUSP5, ZNRF2, ZNF654, EFNB2, PCYOX1L, USP46, RAB6C, MTUS1, CADPS2, ACTR10, MED13, MAT2A, GLUD1, SNX17, SSB, PEBP1, PAPSS1,
DYRK1A, ST8SIA3, WDR17, SS18, SANBR, SSTR2, PRKCI, ERC1, SLC9A6, SOCS5, RBM12B, GNB4, KLHL20, SCD, SAMD4B, TSLIG3B, CDK12, ENY2, CEP76, RAPGEF2, PKN2, DHX29, GGA2, MRPS30, CASP7,
VPS37A, TMEM41B, FOXO1, SMAD4, MAGI1, ZNF708, SLC39A6, CDS2, CSTF3, PCGF5, PCDHGB4, NCOA2, MORC3, PEX13, RCOR3, ADAMTS1, NEGR1, NGLY1, SLC9A7, ANKLE2, AHCYL1, CILK1, LRRTM2, PLCXD3, PARP14,
STXBP5L, VPS13B, PGM1, BRF2, IL17RA, TNIK, MEF2C, RBM17, ZNF639, MTREX, PDAP1, RIMS3, FADS1, PDHX, DNAJC3, WNT5A, TRIM33, KCNIP4, FRY, FBXW11, KLHL2, GLS, ENSG00000285837, FMN2, TMEM62,
GHITM, BICD1, NECAP2, PPARGC1B, TXNIP, CUL4B, FUT9, FAM8A1, DMXL1, PIKFYVE, EFEMP1, PRMT2, ERBB4, CYB5R5, BAZ1B, PDLIM5, EYA4, KLHL24, MAPK1IP1L, PLPBP, FHL5, LMBR1L, PSMA4, MARCKS, AGO3,
PRLR, PGRMC1, PLEKHA8, NDFIP2, RAB30, SLC6A17, IPMK, ISY1-RAB43, VWA2, SCRT1, HIP1, PRPF4, MYO5A, IPO5, SKP1, KDM1B, NEXMIF, AKTIP, RYR2, AHNAK2, DTX3L, NXPH1, MCHR2, ETFA, NTRK2,
VPS26A, ARMCX5, SF3A1, GPR107, MINDY3, C21orf91, DHX40, EPRS1, MFSD11, PPT1, SFT2D1, MYBL1, ENSG00000250644, EMC4, TM9SF2, PDCD11, ADCY6, RAB5A, UBFD1, ARMCX3, DTNA, TMOD3, ZNF141, HYDIN, TSR2,
HSPA9, POLR1B, GATD1, CPNE4, STRN3, ZFYVE9, ESRRG, ZNF486, NEDD1, USP25, PARM1, PARVA, GABPB2, PARP8, PRELP, KCTD3, SCHIP1, PTPRZ1, CAPN7, EXOC4, PHF1, PGK1, OSTM1, FAABTP, PUF60,
PIGU, TOP2B, PSMD5, KMT2C, HNRNPA3, KIF1C, PTGR1, PPP4R3A, YME1L1, DISP3, ATRNL1, EIF2S1, PDK2, SIRT2, NELFCD, PTPN11, LMOD3, CSPG4, CLPTM1L, WNK2, PRUNE2, RPRD1A, SPATS2, RHOB, ATRX,
GAD2, CNOT1, ANKRD52, PON2, TES, DDX42, RBL1, CEMIP2, TLK1, MBNL2, ZMYM1, AGO2, FOXG1, PCNX4, DYM, SIK3, HNRNPF, PCDHGA3, NAA16, LHFPL3, SLC35F5, CD44, LTN1, HNRNPH3, PRPF38A,
NLGN2, BMPR1B, TMTC1, TMX4, CFL2, PCDH9, MYOM2, AP2B1, WIPF2, HTT, USP15, ALG2, MAPK10, CCDC50, FBXO45, FARP1, HACD3, ZNF143, MYL12B, AP1M1, CEP135

Targets supported by HITS-CLIP, Luciferase Reporter Assay, PAR-CLIP, Western Blot, qPCR (2):
- RHOC (ras homolog family member C)
- TGFBR2 (transforming growth factor beta receptor 2)

Targets supported by HITS-CLIP, Luciferase Reporter Assay, Western Blot, qPCR (1):
CCND1

Targets supported by HITS-CLIP, PAR-CLIP (208):
AASDHPPT, ADAM10, ADAMTS5, ADNP, AFF4, AHCTF1, AKAP11, AKIRIN1, ANK2, ANKRD17, AP1G1, APC, API5, ARF6, ARID4B, ARIH1, ASAP1, ASF1A, ASH1L, ASPM, ATAD2, ATP2A2, ATP6V1B2, ATPAF1, AVL9,
B4GALT6, BAG2, BLTP2, BMPR2, BROX, BTBD1, BTG1, C6orf120, CACUL1, CAMSAP2, CANX, CAPRIN1, CCND2, CCSAP, CD164, CDK6, CELF1, CLOCK, COX10, CUL3, DCUN1D3, DDHD1, DDX17, DDX5, DDX6,
DICER1, DIS3, DPP8, DPYSL2, DYNC1H1, DYNC1LI2, E2F5, ELAVL2, EMSY, EPC1, ERBB3, ERBIN, FAM199X, FBXO30, FEM1C, FN1, FZD6, GNPDA2, GNS, GPR158, GPR63, GRB2, HBP1, HEATR5A, HIF1AN,
HS2ST1, ICMT, IER3, IGF1R, IRF2, ITFG1, ITPRID2, KBTBD6, KCNN2, KIAA0232, KMT2A, KRAS, LAMP2, LARP4, LATS1, LGR4, LIN52, LOC128125822, MARCHF6, MARCHF7, MED28, MFN2, MIER3, MOB1A, MT-ND4L,
MTMR4, MYLK, MYT1L, NACC2, NAP1L1, NCK1, NCOR1, NDUFAF3, NHLRC2, NKTR, NR1D2, NR2C2, NSD3, NUDT3, NUFIP2, NUP205, OXR1, PAK2, PANK3, PAWR, PCDHGB6, PCNX2, PDK3, PGAP1, PHF12,
PHF6, PHTF2, PNPO, POLK, POU2F1, PPIP5K2, PPM1L, PPP4R1, PREX2, PRKDC, PRPF8, PRR14L, PTEN, PTK2, QKI, RAB22A, RAB23, RAD1, RAN, RASAL2, RC3H2, RETREG3, REV3L, RNF139, RPRD2,
RRAGD, RTF1, SC5D, SH3PXD2A, SIRT5, SKIL, SLAIN2, SLC20A1, SLC24A2, SLC5A3, SLC71A1, SMARCA4, SON, SORBS1, SPTBN1, STK38L, STXBP5, SUCO, SUGT1, SUZ12, SYDE1, SYNE2, TAOK1, TARS1, TCERG1,
TEAD1, TENM2, TFAP4, TFB2M, TM9SF3, TMEM167A, TMEM181, TMEM209, TMEM33, TMOD2, TMPO, TMTC3, TNFAIP1, TNPO1, TNRC6B, TRAPPC10, TRIP12, TRUB1, UBR5, USP34, VPS35, WAC, YOD1, ZBTB34, ZBTB5,
ZC3H12C, ZKSCAN1, ZMPSTE24, ZNF106, ZNF207, ZNF367, ZNF385A, ZNF670

Targets supported by Luciferase Reporter Assay (1):
BMI1

Targets supported by Luciferase Reporter Assay, Western Blot, qPCR (2):
AKT1, AKT2

Targets supported by PAR-CLIP (705):
ABCF2 ACSL4 ACTR1B ADA2 ADGRL2 AGFG1 AHR AJUBA AKAP10 ALDH1L2 AMD1 ANKRD16 ANKRD28 ANKRD29 ANXA7 AP1S2 APP ARHGAP32 ARHGEF12 ARHGEF5 ARID1B ARL10 ARL13B ARMC8 ARMH3
ARNT2 ASF1B ATE1 ATF6 ATF7 ATMIN ATP11B ATP13A3 ATP2C1 ATP6V1C1 ATXN7L3 B3GALT5 BAZ1A BAZ2B BCL11A BCL11B BCL2L11 BCL7A BECN1 BKGD BMPR1A BPTF BRAF BRI3BP BRIX1
BRPF1 BRWD1 BSCL2 BTBD10 BTBD7 BTRC BUB1 C18orf32 C18orf54 C2orf69 C6orf163 C8orf34 C9orf85 CABLES1 CAD CAMTA1 CAPRIN2 CAPZA1 CASP8AP2 CBFB CCDC137 CCDC32 CCDC6 CCNA2 CCNB1
CCNE1 CCNT1 CCNT2 CD2AP CDC14A CDC37L1 CDC42BPA CDC50A CDC73 CDCA7 CDK10 CDK19 CDKN1B CDV3 CEBPZOS CECR2 CENPA CENPF CENPH CEP120 CEP43 CEP55 CEP85L CEP97 CGGBP1
CHD2 CHRAC1 CIB2 CLDN7 CLIC4 CLSTN1 CMTM3 CNIH1 CNIH4 CNOT12 CNOT2 CNOT9 CNTNAP2 COG5 COPS2 CPEB2 CPNE3 CPPED1 CREB1 CREB5 CRK CROT CSNK2A1 CSNK2A2 CTSZ
CUX1 CUX2 CXorf38 CYSTM1 DARS2 DAZAP2 DBN1 DBT DCAF1 DCAF16 DCUN1D4 DDI2 DDIAS DDX18 DDX3X DEGS1 DEK DHCR7 DHX33 DIAPH1 DIMT1 DNAJB4 DNAJB9 DNAJC10 DNAJC18
DNMT3B DOP1A DPPA4 DRAM1 DSE DTD2 DTNBP1 DTWD2 DUSP2 DYRK2 E2F7 EDNRB EEIG2 EFCAB14 EFR3A EIF2AK2 EIF5B ELK3 ELK4 ELL ENPP1 ENPP5 EP300 EPC2 ERCC4
ERP44 ESF1 ETNK1 EXOC8 EZR FAF2 FAM110C FAM168B FAM241A FAM3C FAM47C FAM86C1P FANCC FAT1 FAT3 FBN1 FBXL3 FBXL4 FBXL5 FBXL7 FBXO33 FCHO2 FEZ2 FGD4 FGF2
FIGN FMR1 FNBP1L FNDC3A FOXJ2 FOXJ3 FOXP4 FRS2 FSD2 FYCO1 FZD3 FZD5 G3BP2 GABRA4 GABRB3 GADD45A GALNT3 GAPVD1 GATAD1 GATAD2B GDF11 GDF9 GFPT1 GID8 GINS1
GIPC2 GMFB GNAI1 GNAI3 GNE GNG12 GOLGA1 GOLGA7 GPR180 GRB10 GRB14 GRIN2A GTF2A1 GTF3C4 GUCY1A2 GXYLT1 HAS3 HAUS5 HAUS8 HEG1 HIVEP2 HNRNPA0 HNRNPA2B1 HNRNPM HNRNPUL1
HOOK1 HP1BP3 HSD17B4 HSPA13 HSPH1 HYOU1 IBA57 IDE IFNAR2 IGF2BP2 IGSF10 IKBIP IL11 ING1 INIP INO80D INPP5E INSIG2 IRAK1BP1 IRF1 IRF2BP2 JARID2 JKAMP KANSL1 KAT6A
KBTBD2 KBTBD8 KCNG3 KCNH8 KCTD10 KDM2A KDM5B KHSRP KIAA0825 KIF14 KIF1A KLC1 KLHL26 KLHL42 KLLN KMT2B KMT2E KPNA2 KPNA4 KPNA5 KRT8 LDAF1 LDLRAD3 LDOC1 LEFTY1
LEFTY2 LMTK2 LRATD1 LRATD2 LRBA LRCH1 LRP2 LRRC8D LRRN1 LSM1 LTAP1 MACC1 MACF1 MACIR MAD2L1 MAML2 MAP3K1 MAP4K3 MAP7 MARK1 MBNL1 MBNL3 MCC MCCC1 MCL1
MCUR1 MED14 MEMO1 METTL2B MEX3D MFAP3L MFAP5 MFSD8 MGAT2 MKNK2 MOB1B MOB3A MOSPD2 MPC1 MRPL35 MSI2 MSL1 MTERF1 MTF1 MTF2 MTLN MTMR3 MYNN N4BP2 NAA15
NAP1L2 NBR1 NCOA7 NECTIN3 NEK9 NELL2 NETO1 NETO2 NFAT5 NFIA NFIB NFYA NHLH2 NHSL1 NHSL2 NHSL3 NKX2-5 NMD3 NMNAT3 NMUR2 NOC3L NOP9 NOPCHAP1 NPAT NUCKS1
NUP133 NUP153 NUP88 OGFRL1 OSBPL11 OTX1 PAFAH1B2 PALS1 PANX1 PARP1 PCDH1 PCDH18 PCDHAC1 PCDHB2 PCNA PCNP PCNX1 PCNX3 PCYOX1 PDCD2 PDE3B PDE4D PDZD8 PFN2 PGPEP1L
PHF20L1 PIAS2 PIGA PIGBOS1 PIGM PIK3C3 PIK3R3 PIP4K2A PJA2 PKMYT1 PLA2G12A PLAU PLD2 PLIN2 PLK4 PLPP1 PLXND1 PNISR PNN POC1B-GALNT4 POLG POLR2M POMGNT2 PPP1R12B PPP1R21
PPP4R2 PPP6R3 PRDM15 PRDM4 PRKAR1A PRKRA PROSER1 PSD3 PSMB2 PTBP2 PTCH1 PTPMT1 PTPN21 PTPRJ QDPR QRSL1 RAB11A RAB11FIP2 RAB1A RAB5C RABEP1 RABGAP1 RAD54L RALGPS2 RANBP2
RANBP6 RAP1A RAPGEF6 RAPH1 RASD1 RASGRF2 RASL11B RB1 RBBP7 RBBP8 RBBP9 RBM28 RBPJ RCAN3 RDH11 RELL1 RER1 REST RFFL RFX7 RGS17 RIMS2 RIOK3 RLIM RNASEH2B
RNASEL RND3 RNF150 RNF180 RNH1 RPF2 RPL37 RPL37A RRM2B RSBN1 RSBN1L SAMD8 SAMTOR SBK1 SBNO1 SCAMP4 SCRIB SCYL2 SDC1 SDHAF2 SEMA7A SENP2 SERBP1 SERP1 SERTAD2
SESN2 SFT2D2 SGMS1 SGPL1 SH2B3 SHCBP1 SHISA9 SHOC2 SKI SLAIN1 SLC12A2 SLC16A1 SLC16A10 SLC22A3 SLC2A4RG SLC35G1 SLC38A2 SLC41A1 SLC4A7 SLC66A3 SLC6A6 SLC7A1 SMAD1 SMAD7 SMARCA2
SMC2 SMC4 SMC5 SMIM14 SMYD2 SNX18 SNX9 SOS1 SOS2 SOX11 SOX4 SPATA7 SPRED1 SPTLC2 SRCAP SRFBP1 SRPRB SRSF2 ST7L ST8SIA2 STAT3 STAU1 STX6 SUPT20H SYDE2
SYNPO2 SYNRG SYT6 TAB3 TAPT1 TASOR TBC1D15 TBC1D20 TBCEL TCAIM TCEAL1 TCF7L1 TCP1 TECTA TENT5A TET1 TET2 TEX2 TFCP2 TFDP1 TFRC THUMPD1 TIGAR TK2 TLCD4
TMCC1 TMED8 TMEM138 TMEM168 TMEM170B TMEM25 TMEM254 TMEM50B TMEM64 TNFRSF10B TNFRSF21 TNRC6A TNS3 TOB1 TOB2 TOLLIP TOM1L2 TOMM70 TOR1AIP1 TPBG TPM4 TRIB1 TRIM24 TRIM36 TRIM59
TRIM71 TRIP10 TRIR TRPC5OS TSC22D2 TSG101 TSTD2 TTC9 TUBD1 TULP4 TUSC3 TUT4 TXLNA U2SURP UBAP1 UBC UBE2J1 UBE2Q2 UBE3A UBN2 UBQLN2 UBXN1 UEVLD UNC50 UNC5D
UNK UNKL URB1 USF3 USP47 USP6NL USP9X VAMP2 VEZF1 VKORC1 VLDLR VPS13A VPS36 VPS37B VTA1 WAPL WDFY2 WDR26 WFS1 WIPF3 WSB2 WWTR1 XIAP XIRP2 XPO1
XPO6 XRN1 YIPF3 YIPF4 YTHDF3 ZBTB10 ZBTB11 ZBTB37 ZBTB41 ZBTB7A ZBTB8A ZC3H14 ZC3HAV1 ZCCHC2 ZDBF2 ZFC3H1 ZFP91 ZHX3 ZIC2 ZIC5 ZMYM2 ZNF148 ZNF197 ZNF202 ZNF217
ZNF236 ZNF250 ZNF253 ZNF254 ZNF260 ZNF264 ZNF275 ZNF286B ZNF292 ZNF3 ZNF429 ZNF43 ZNF441 ZNF451 ZNF462 ZNF502 ZNF518A ZNF606 ZNF626 ZNF664 ZNF711 ZNF714 ZNF770 ZNF800 ZNF850
ZNF91 ZNFX1 ZSCAN31 ZSCAN9 ZZZ3

Targets supported by Western Blot (2):
CCNA1, CDK2

microRNA: hsa-miR-302b-3p
